MP:0004842 abnormal large intestine crypts of Lieberkuhn morphology
Mus musculus, Enrichr library MGI Mammalian Phenotype 2017

Set type: genes associated with a phenotype

Genes (25):
- Abcb1b (ATP-binding cassette, sub-family B member 1B)
- Agr2 (anterior gradient 2)
- Apc (APC, WNT signaling pathway regulator)
- Cftr (CF transmembrane conductance regulator)
- Ednrb (endothelin receptor type B)
- Esr2 (estrogen receptor 2 (beta))
- Fgf10 (fibroblast growth factor 10)
- Gnai2 (G protein subunit alpha i2)
- Gpa33 (glycoprotein A33 transmembrane)
- Guca2a (guanylate cyclase activator 2a (guanylin))
- Hdac2 (histone deacetylase 2)
- Igf2bp1 (insulin-like growth factor 2 mRNA binding protein 1)
- Il17re (interleukin 17 receptor E)
- Klf5 (Kruppel-like transcription factor 5)
- Kras (Kras proto-oncogene, GTPase)
- Ltbp4 (latent transforming growth factor beta binding protein 4)
- Muc2 (mucin 2)
- Nlrp6 (NLR family, pyrin domain containing 6)
- Myc (Myc proto-oncogene, bHLH transcription factor)
- Prkdc (protein kinase, DNA activated, catalytic polypeptide)
- Pycard (PYD and CARD domain containing)
- Sav1 (salvador family WW domain containing 1)
- Slc26a3 (solute carrier family 26, member 3)
- Tlr2 (toll-like receptor 2)
- Tmpo (thymopoietin)
